Gene set: nuclease activity (GO:0004518)
Species: Saccharomyces cerevisiae
Database: YeastEnrichr library GO Molecular Function 2018
Set type: genes annotated to a Gene Ontology molecular function

Genes (63):
AI3, AI4, AI5_ALPHA, AI5_BETA, BI2, DIN7, DIS3, EBS1, EST1, HO, LAS1, LCL3, MRE11, NGL1, NGL3, NUC1, Q0255, SCEI, YAR009C, YBL005W-B, YBL055C, YBL100W-B, YBR012W-B, YCL019W, YDR034C-D,
YDR098C-B, YDR210C-D, YDR210W-B, YDR261C-D, YDR261W-B, YDR316W-B, YDR365W-B, YER138C, YER160C, YFL002W-A, YGR027W-B, YGR038C-B, YGR109W-B, YGR161C-D, YGR161W-B, YHL009W-B, YHR214C-B, YIL082W-A, YJL113W, YJR027W, YJR029W, YLR157C-B, YLR227W-B, YLR410W-B, YML039W,
YML045W, YMR045C, YMR050C, YNL054W-B, YNL284C-B, YOL103W-B, YOR142W-B, YOR192C-B, YOR343W-B, YPL257W-B, YPR137C-B, YPR158C-D, YPR158W-B
